GO term: spindle organization
Species: Gallus gallus
Database: Gene Ontology annotations
Description: A process that is carried out at the cellular level which results in the assembly, arrangement of constituent parts, or disassembly of the spindle, the array of microtubules and associated molecules that forms between opposite poles of a eukaryotic cell during DNA segregation and serves to move the duplicated chromosomes apart.
Identifier: GO:0007051
Synonyms: spindle organisation
Parent terms: is a microtubule cytoskeleton organization; is a cell cycle process
Child terms with annotated genes: meiotic spindle organization (10); mitotic spindle organization (66); astral microtubule organization (8); spindle assembly (61); spindle disassembly (3); spindle elongation (9)
Aspect: biological process
Evidence codes: IBA biological aspect of ancestor; IEA electronic annotation

Genes annotated directly (5):
- ASPM (abnormal spindle microtubule assembly): involved in, IBA; IEA
- KIZ (kizuna centrosomal protein): involved in, IEA; IBA
- KNSTRN (kinetochore-localized astrin/SPAG5 binding protein): involved in, IEA; IBA
- RGS14 (regulator of G-protein signaling 14): involved in, IBA; IEA
- TRIM36 (tripartite motif containing 36): involved in, IBA; IEA

Genes annotated directly: involved in, IEA (5):
KIF11, CKAP5, CENPE, AURKB, UVRAG

Further genes annotated to more specific terms (97):
- TUBGCP3 (tubulin gamma complex associated protein 3)
- MZT1 (mitotic spindle organizing protein 1)
- TACC1 (transforming acidic coiled-coil containing protein 1)
- PRC1 (protein regulator of cytokinesis 1)
- CCDC61 (coiled-coil domain containing 61)
- AAAS (aladin WD repeat nucleoporin)
- DDB1 (damage specific DNA binding protein 1)
- LOC429032 (rac GTPase-activating protein 1-like)
- PTPA (protein phosphatase 2 phosphatase activator)
- HAUS3 (HAUS augmin-like complex, subunit 3)
- MOS (v-mos Moloney murine sarcoma viral oncogene homolog)
- ILK (integrin linked kinase)
- CENPH (centromere protein H)
- TACC3 (transforming acidic coiled-coil containing protein 3)
- PTEN (phosphatase and tensin homolog)
- SMC3 (structural maintenance of chromosomes 3)
- LOC768589 (baculoviral IAP repeat-containing protein 5.1-like)
- LSM14A (LSM14A, mRNA processing body assembly factor)
- NCOR1 (nuclear receptor corepressor 1)
- SPAST (spastin)
- RACGAP1 (Rac GTPase activating protein 1)
- BCCIP (BRCA2 and CDKN1A interacting protein)
- TUBGCP6 (tubulin gamma complex associated protein 6)
- ARHGEF10 (Rho guanine nucleotide exchange factor 10)
- CLASP2 (cytoplasmic linker associated protein 2)
- ZNF207 (zinc finger protein 207)
- PLK3 (polo like kinase 3)
- WRAP73 (WD repeat containing, antisense to TP73)
- WASHC5 (WASH complex subunit 5)
- BIRC5 (baculoviral IAP repeat containing 5)
- KIF23 (kinesin family member 23)
- HDAC3 (histone deacetylase 3)
- EZR (ezrin)
- UHRF1 (ubiquitin like with PHD and ring finger domains 1)
- SBDS (SBDS ribosome maturation factor)
- FAM110A (family with sequence similarity 110 member A)
- DCTN6 (dynactin subunit 6)
- PLK2 (polo like kinase 2)
- KIF4B (kinesin family member 4B)
- CFAP100 (cilia and flagella associated protein 100)
- PLK1 (polo like kinase 1)
- KIF2A (kinesin heavy chain member 2A)
- INCENP (inner centromere protein)
- CSNK1D (casein kinase 1 delta)
- TUBGCP4 (tubulin gamma complex associated protein 4)
- ABRAXAS1 (abraxas 1, BRCA1 A complex subunit)
- CEP126 (centrosomal protein 126)
- KATNAL2 (katanin catalytic subunit A1 like 2)
- NEK2 (NIMA related kinase 2)
- INO80 (INO80 complex subunit)
- RAB11A (RAB11A, member RAS oncogene family)
- TPX2 (TPX2, microtubule nucleation factor)
- DYNC1H1 (dynein cytoplasmic 1 heavy chain 1)
- CEP57 (centrosomal protein 57)
- MAP1S (microtubule associated protein 1S)
- DCTN2 (dynactin subunit 2)
- TBCE (tubulin folding cofactor E)
- CEP63 (centrosomal protein 63)
- MAPRE3 (microtubule associated protein RP/EB family member 3)
- CCDC66 (coiled-coil domain containing 66)
- TUBGCP5 (tubulin gamma complex associated protein 5)
- LIMK2 (LIM domain kinase 2)
- CEP192 (centrosomal protein 192)
- HAUS6 (HAUS augmin like complex subunit 6)
- MAP9 (microtubule associated protein 9)
- SPICE1 (spindle and centriole associated protein 1)
- TACC2 (transforming acidic coiled-coil containing protein 2)
- PCNT (pericentrin)
- HAUS2 (HAUS augmin like complex subunit 2)
- VCP (valosin containing protein)
- LOC101751348 (HAUS augmin-like complex subunit 3-like)
- ABRAXAS2 (abraxas 2, BRISC complex subunit)
- NUMA1 (nuclear mitotic apparatus protein 1)
- PRICKLE1 (prickle planar cell polarity protein 1)
- DCAF13 (DDB1 and CUL4 associated factor 13)
- INCENPL (inner centromere protein antigens 135/155kDa-like)
- HAUS1 (HAUS augmin like complex subunit 1)
- MAP10 (microtubule associated protein 10)
- GOLGA2 (golgin A2)
- SKA3 (spindle and kinetochore associated complex subunit 3)
- NUF2 (NUF2, NDC80 kinetochore complex component)
- STAG2 (stromal antigen 2)
- NDC80 (NDC80, kinetochore complex component)
- SPATA5L1 (spermatogenesis associated 5 like 1)
- TUBGCP2 (tubulin gamma complex associated protein 2)
- RCC1 (regulator of chromosome condensation 1)
- PIBF1 (progesterone immunomodulatory binding factor 1)
- DLG1 (discs large MAGUK scaffold protein 1)
- KIF20B (kinesin family member 20B)
- EFHC1 (EF-hand domain containing 1)
- HAUS8 (HAUS augmin like complex subunit 8)
- NUDC (nuclear distribution C, dynein complex regulator)
- DLGAP5 (DLG associated protein)
- STIL (SCL/TAL1 interrupting locus)
- KIF12 (kinesin family member 12)
- SPC25 (SPC25, NDC80 kinetochore complex component)
- MAPRE2 (microtubule associated protein RP/EB family member 2)
